Effector T(Teff) cell, Peripheral blood
Homo sapiens, CellMarker 2.0

Cell Ontology: CL:0000911
Papers: Expanding Clinical Phenotype and Novel Insights into the Pathogenesis of ICOS Deficiency. Journal of clinical immunology 2019 (PMID 31858365)
Tissue: Peripheral blood
Condition: normal

Marker genes (3):
- CD4 (CD4 molecule): experiment (PMID 31858365)
- IL2RA (interleukin 2 receptor subunit alpha): reported as CD25; experiment (PMID 31858365)
- CD3: experiment (PMID 31858365)
